Organism: Homo sapiens
Source: Gene Ontology annotations
Aspect: molecular function
Evidence codes: IBA biological aspect of ancestor; IDA direct assay; IEA electronic annotation

Genes annotated directly (1):
- PIPOX: enables, IDA PMID:10642506; IEA; IBA

GO term: sarcosine oxidase activity
Catalysis of the reaction: H2O + O2 + sarcosine = formaldehyde + glycine + H2O2.
Identifier: GO:0008115
Parent terms: is a oxidoreductase activity, acting on the CH-NH group of donors, oxygen as acceptor
